GO term: negative regulation of receptor-mediated endocytosis
Species: Gallus gallus
Database: Gene Ontology annotations
Description: Any process that stops, prevents, or reduces the frequency, rate or extent of receptor mediated endocytosis, the uptake of external materials by cells, utilizing receptors to ensure specificity of transport.
Identifier: GO:0048261
Synonyms: down regulation of receptor mediated endocytosis; down-regulation of receptor mediated endocytosis; downregulation of receptor mediated endocytosis; negative regulation of receptor mediated endocytosis
Parent terms: is a negative regulation of endocytosis; is a regulation of receptor-mediated endocytosis
Regulates: negatively regulates receptor-mediated endocytosis
Child terms with annotated genes: negative regulation of receptor internalization (8); negative regulation of clathrin-dependent endocytosis (2); negative regulation of receptor-mediated endocytosis involved in cholesterol transport (1)
Aspect: biological process
Evidence codes: IEA electronic annotation

Genes annotated directly (3):
- ADIPOQ (adiponectin, C1Q and collagen domain containing): involved in, IEA
- B2M (beta-2-microglobulin): involved in, IEA
- PICALM (phosphatidylinositol binding clathrin assembly protein): involved in, IEA

Further genes annotated to more specific terms (10):
SDCBP ANKRD13A WDR54 UNC119 OSGIN1 LRPAP1 PCSK9 ANKRD13D ANKRD13B NEU3
